Organism: Homo sapiens
Source: Harmonizome dataset DGIdb Drug Targets 2026
Set type: drug
Association: protein-drug associations by data aggregation and curation
Measurement: association by data aggregation

Genes (30):
RIT1 PTEN PIK3CA PIK3C2G PIK3R3 PIK3R4 PIK3R5 PIK3R6 PIK3C2A PIK3C2B PIK3R2 PIK3R1 RB1 PIK3C3 PIK3CD PIK3CB FGFR2 PIK3CG FGFR3 HRAS CDK7 LRRK2 CLK4 BRAF KRAS
MAPK8 ERBB2 FGFR1 JAK2 YES1

Gene set: PICTILISIB
Link: https://dgidb.org/results?searchType=drug&searchTerms=PICTILISIB
